PBX2 (PBX homeobox 2)
Homo sapiens, ChEA3 tissue library, skin

Content: genes co-expressed with the factor in samples of this tissue

Co-expressed genes (300):
SMARCD1, MTA1, SMARCB1, KHSRP, PRRC2A, LLGL1, CNOT3, SREBF2, TCF3, DCAF15, ZBTB12, ILF3, HNRNPUL1, PTBP1, SNRNP70, SF1, BAG6, SAFB, ATXN2L, STRN4, CCAR2, FBXL19, SRRM2, CARM1, HNRNPAB,
GLYR1, MACROH2A2, SMARCA4, SF3A2, EWSR1, HIRA, ARF3, CALM3, ACIN1, CPSF7, ATXN7L3, UBTF, SF3A1, TAF15, UBA1, RBM38, PLCG1, GDI1, KLHL25, DAZAP1, NEURL4, EEF2, PYGO2, YBX1, CHERP,
MAML1, CDK16, MTA2, CTXN1, LSM14B, SMO, BRSK2, WDR82, GSK3A, UBE2I, TMEM94, SRRT, KDM5C, TMEM121B, RNF44, ARHGAP39, U2AF2, TRIM28, WDR6, BAHD1, ARVCF, WDR5, CHTF8, MARCKSL1, SHD,
HNRNPUL2, LDB1, REXO1, POLR2A, LMNB1, SYMPK, B4GALNT4, FAM171A2, HNRNPM, ANP32A, SCRIB, GANAB, SCAP, HDGF, PRKCSH, RHBDL3, CBX2, BTBD2, AKAP1, RALY, MEX3A, SSRP1, COL2A1, CKB, MAZ,
HNRNPUL2-BSCL2, RBM15B, GTPBP1, HCFC1, ASB12, KCNQ2, PRPF19, MARK2, LIG1, EFNA2, TMEM259, LRIG1, PODXL2, CSNK1G2, IGFBPL1, CPSF1, ZDHHC18, NACC1, RCC2, SYNGAP1, GNB1, DAG1, UNC119B, FOXP4, TAB1,
SZRD1, MED24, HNRNPL, EIF2AK1, STARD3, EPHB4, SNRNP200, GOLGA2P7, PRPF8, MDC1, FXYD6, SNRPA, APP, XPO7, EFNB3, PCSK4, PPP5C, FIGNL2, GNAS, PSMD3, ARHGAP33, DLG4, RP11-364B14.3, ERF, AKAP8L,
GTF2H4, ZNF710, DDR1, NYAP1, LRRC4B, SEMA5B, FZR1, SPINDOC, PELP1, LPCAT1, CACNG7, APH1A, DBN1, SCAF1, NELFB, MDK, DYNLL2, RHOT2, BSG, GTF2IP4, CTC-281F24.5, CCDC177, VARS1, TMEM198, KDM1A,
POM121C, PES1, KHDRBS1, RABL6, INO80E, CBX1, ZNF777, ATN1, DLST, TMEM151B, SOX3, PTMS, LL0XNC01-240C2.1, SGTA, FOXK2, COPG2, NRGN, PTOV1, TOX3, ZNF653, PLCH1, SENP3, DGCR2, UPF1, EIF4H,
ADGRL2, TELO2, PHRF1, RAC3, TRABD, TRAP1, TEAD2, CLSTN1, SIN3B, DDX54, ZNF853, PROSER1, BTBD17, FKBP8, SEPTIN3, CRB2, TTLL12, CADM4, ZNF664, HIC2, HMGN1, RAB11B, DHRS13, SMARCC1, CDC42BPB,
CSNK1E, RAB35, NUCLEOLIN, DGKZ, POLD1, PLXNB2, STMN3, SF3B2, TRAF7, CLASRP, RNF167, USP5, ISYNA1, BCL9, SLC2A1, GPR107, LEMD2, PATZ1, ZNF423, BCR, PRMT1, SETD1A, ZNF512B, NLGN2, MMD2,
WBP11, CELSR3, PTPRF, USP19, CRMP1, CASKIN2, SRCAP, INTS1, FUS, TNPO2, DTX3, LRP5, FAM168B, FLOT2, DOT1L, ZNF865, PTPRA, CRTC2, MFN2, NXPH1, KLHDC3, NECTIN2, PABPC1, PARP1, AKT2,
ZMIZ2, KIFC1, RCOR2, CLPTM1, ATP2A2, LMNB2, PEG10, FGFBP3, NUP188, KMT2B, SEPTIN9, SLC16A9, PDIA3, CIC, ZNF48, CIZ1, TIMELESS, HS6ST1, PPP6R1, WDTC1, EHMT2, WSCD1, ZSCAN1, RNF40, CPNE4
